Organism: Xenopus tropicalis
Source: Gene Ontology annotations
Aspect: molecular function
Evidence codes: IBA biological aspect of ancestor

Genes annotated directly: enables, IBA (32):
LOC448367, LOC116411489, fcn2, LOC101733339, LOC116406427, LOC100493748, LOC100135349, MGC108470, XB5734592, MGC107908, LOC100485381, LOC100497570, LOC100496379, LOC101733516, LOC101733070, LOC101734149, fcn2l, LOC100495637, MGC107780, LOC100496532, fcn1, fcn3.2, LOC108647843, LOC116406488, LOC100485312,
LOC100124781, LOC594984, LOC116406577, LOC101731636, LOC100485478, LOC100497727, LOC105947509

Further genes annotated to more specific terms (7):
mhc2-dma mhc2-daa mhc2-dcb zranb2 mhc2-dab LOC105948244 LOC108645255

GO term: antigen binding
Binding to an antigen, any substance which is capable of inducing a specific immune response and of reacting with the products of that response, the specific antibody or specifically sensitized T-lymphocytes, or both. Binding may counteract the biological activity of the antigen. Antigen binding by an MHC protein complex allows the antigen to be displayed to a T cell or NK cell.
Identifier: GO:0003823
Parent terms: is a binding
Child terms with annotated genes: lipid antigen binding (1); peptide antigen binding (6)
